Organism: Rattus norvegicus
Source: Gene Ontology annotations
Aspect: biological process
Evidence codes: IBA biological aspect of ancestor

Genes annotated directly (1):
- Tpk1 (thiamin pyrophosphokinase 1): involved in, IBA

GO term: thiamine salvage
A process that generates thiamine (vitamin B1) from derivatives of it without de novo synthesis.
Identifier: GO:0036172
Parent terms: is a pyrimidine-containing compound salvage; is a thiamine biosynthetic process
